# thiamine transmembrane transporter activity

Organism: Mus musculus
Source: Gene Ontology annotations
Aspect: molecular function
Evidence codes: IBA biological aspect of ancestor; IDA direct assay; IEA electronic annotation; IMP mutant phenotype; ISO sequence orthology; ISS sequence or structural similarity

Enables the transfer of thiamine from one side of a membrane to the other. Thiamine is vitamin B1, a water soluble vitamin present in fresh vegetables and meats, especially liver.

Genes annotated directly (6):
- Slc19a2 (solute carrier family 19 (thiamine transporter), member 2): enables, IDA PMID:11481326; IMP PMID:12393806; IMP PMID:19879271; IMP (occurs in plasma membrane; has target end location cytosol) PMID:22194418; 4 more
- Slc19a3 (solute carrier family 19, member 3): enables, IMP PMID:19879271; IMP (occurs in plasma membrane; has target end location cytosol) PMID:22194418; IEA; IBA; 1 more
- Slc22a1 (solute carrier family 22 (organic cation transporter), member 1): enables, IDA PMID:24961373; IDA PMID:35469921
- Slc22a2 (solute carrier family 22 (organic cation transporter), member 2): enables, ISS; IEA; ISO
- Slc47a1 (solute carrier family 47, member 1): enables, ISS; IEA; ISO
- Slc47a2 (solute carrier family 47, member 2): enables, ISO

Further genes annotated to more specific terms (2):
Slc44a4 Slc25a19

Identifier: GO:0015234
Synonyms: thiamin permease activity; thiamin transmembrane transporter activity; thiamine permease activity; vitamin B1 transporter activity
Parent terms: is a vitamin transmembrane transporter activity; is a azole transmembrane transporter activity; is a sulfur compound transmembrane transporter activity
Child terms with annotated genes: thiamine pyrophosphate transmembrane transporter activity (2)
